Cloacal exstrophy
Homo sapiens, Enrichr library Rare Diseases AutoRIF ARCHS4 Predictions

Set type: genes associated with a disease
Resource: https://amp.pharm.mssm.edu/geneshot/

Genes (200):
ACIN1, ACLY, ACTN4, AKAP8L, AKT1, AKT1S1, ANAPC2, ANKRD52, AP3D1, ARFGAP1, ARHGAP35, ARHGEF16, ATN1, ATXN2L, ATXN7L3, BAG6, BLTP2, CAD, CAPN1, CAPN15, CARM1, CCAR2, CCDC85C, CDC42BPB, CDC42BPG,
CDK16, CEP170B, CHD4, CHERP, CLASRP, CLPTM1, CLUH, CNOT12, CNOT3, CPSF1, CPSF7, CSNK1G2, DAB2IP, DCAF15, DHX37, DIDO1, DNM2, DOT1L, DUS1L, DVL1, DVL3, EEF2, EIF3B, EIF4G1, EP400,
EPS8L2, ERF, ESRRA, FBRS, FBRSL1, FBXL19, GAK, GANAB, GATAD2A, GBF1, GCN1, GLYCTK, GNA11, GTF3C1, HCFC1, HDGF, HDLBP, HGS, HIRA, HMGXB3, HNRNPL, HNRNPUL1, HUWE1, HYOU1, ILF3,
INCENP, INF2, INPPL1, INTS1, ITPR3, JUP, KDM5C, KHSRP, KLC2, KMT2B, LARP1, LENG8, LMNB2, LONP1, LRP5, LRRC59, MAZ, MGAT4B, MICALL2, MINK1, MOGS, MTA1, MYBBP1A, NACC1, NCOR2,
NDOR1, NECTIN1, NELFB, NEURL4, NFE2L1, NHSL3, NOP9, NUMA1, PC, PCNX3, PCYT2, PERP, PHRF1, PIEZO1, PKD1, PKD1P1, PKP3, PLCB3, PLXNA1, PLXNB2, POLR2A, POLRMT, POM121, PPP6R1, PPP6R2,
PRKCSH, PRPF19, PRPF8, PRR12, PRRC2A, PRRC2B, PSMD3, PTBP1, PTPN23, RAD23B, RAI1, RANGAP1, RAVER1, REXO1, RNF40, RP11-1212A22.1, RP11-5A19.5, RP11-958N24.1, RPTOR, RTEL1, RUSF1, SACK1H, SBF1, SCAF1, SCRIB,
SDC1, SEC16A, SEC61A1, SETD1A, SF3A2, SLC26A1, SLC27A4, SLC39A7, SLC4A2, SMARCD1, SMG5, SMPD4, SNRNP200, SNRNP70, SPTBN2, SRCAP, SREBF2, SRRM2, SRRT, STRN4, SUPT5H, SUPT6H, SURF4, SYMPK, TAOK2,
TBC1D9B, TCF20, TMEM259, TMEM63B, TNPO2, TNRC18, TRAF7, TRIM28, TRRAP, U2AF2, UBA1, UBR4, UBTF, ULK1, UPF1, USP19, USP5, VARS1, VAV2, XAB2, ZC3H7B, ZDHHC5, ZMIZ2, ZNF865, ZSWIM8
